Organism: Mus musculus
Source: Gene Ontology annotations
Aspect: biological process
Evidence codes: ISO sequence orthology

Genes annotated directly: involved in, ISO (7):
Ces2a, Ces2b, Ces2c, Ces2e, Ces2f, Ces2g, Ces2h

GO term: morphine catabolic process
The chemical reactions and pathways resulting in the breakdown of morphine, 17-methyl-7,8-didehydro-4,5alpha-epoxymorphinan-3,6alpha-diol. Morphine is a highly potent opiate analgesic psychoactive drug obtained form the opium poppy, Papaver somniferum.
Identifier: GO:0071273
Synonyms: morphine breakdown; morphine catabolism; morphine degradation
Parent terms: is a morphine metabolic process; is a isoquinoline alkaloid catabolic process
